GO term: extrinsic component of phagophore assembly site membrane
Species: Gallus gallus
Database: Gene Ontology annotations
Description: The component of the phagophore assembly site membrane consisting of gene products and protein complexes that are loosely bound to one of its surfaces, but not integrated into the hydrophobic region.
Identifier: GO:0097632
Synonyms: extrinsic to phagophore assembly site membrane
Parent terms: is a extrinsic component of organelle membrane; part of phagophore assembly site membrane
Aspect: cellular component
Evidence codes: IBA biological aspect of ancestor; IEA electronic annotation

Genes annotated directly (1):
- ATG14 (autophagy related 14): is active in, IBA | located in, IEA
